# DNDI1417623

Organism: Homo sapiens
Source: DGIdb

Targets (4):
- BAZ2B (bromodomain adjacent to zinc finger domain 2B): DTC
- GMNN (geminin DNA replication inhibitor): DTC
- HTT (huntingtin): DTC
- KDM4A (lysine demethylase 4A): DTC
